SPOCK2
Homo sapiens, miEAA, NPInter mature

microRNAs (22):
- hsa-miR-1197
- hsa-miR-124-3p
- hsa-miR-137-3p
- hsa-miR-19a-3p
- hsa-miR-19b-2-5p
- hsa-miR-216a-3p
- hsa-miR-25-3p
- hsa-miR-3157-5p
- hsa-miR-32-3p
- hsa-miR-363-3p
- hsa-miR-367-3p
- hsa-miR-377-3p
- hsa-miR-421
- hsa-miR-489-3p
- hsa-miR-499a-3p
- hsa-miR-506-3p
- hsa-miR-618
- hsa-miR-639
- hsa-miR-7-2-3p
- hsa-miR-767-3p
- hsa-miR-92a-1-5p
- hsa-miR-92b-3p
